Transcription factor: ZNF91 (zinc finger protein 91)
Species: Homo sapiens
Database: ChEA3 tissue library, lung
Content: genes co-expressed with the factor in samples of this tissue

Co-expressed genes (300):
NIPBL, HELZ, AKAP9, BAZ2B, MTRNR2L11, KMT2C, ZNF254, MTRNR2L1, ASH1L, CEP350, BPTF, ZNF292, TUT4, ZNF678, CHD9, ZNF460, ZNF43, N4BP2, BLTP1, MTRNR2L12, ZNF451, TET2, BRWD1, KRABD5, MTRNR2L8,
TMEM14EP, UTRN, SMG1P1, RP11-1023L17.1, ATF7IP, SETD2, ZNF708, SPG11, PHIP, PHF3, CCDC186, MGA, TULP4, NBEAL1, RP11-255H23.2, XRN1, ZBTB37, LRBA, KDM5A, LPP, TRIP11, FRYL, ZNF160, JMJD1C, ATRX,
UBN2, GCC2, ZNF736, ATAD2B, DOP1A, PTAR1, ZNF737, ZC3H6, ZNF440, MYCBP2, ANKRD36, RC3H1, PATJ, MBD5, ZNF107, ANKRD36B, DMXL1, ZNF117, HIVEP1, WDFY3, SCAF11, HERC1, LCOR, SYNE1, ADGRV1,
ATM, MORC3, ZNF808, ZNF680, PARP14, PURA, CHD2, ARHGEF38, SETX, ZNF441, ALMS1, TNRC6B, UBR2, ZMYM2, ELK4, ANKRD12, VPS13B, MTR, CENPC, SHPRH, RP11-274B21.1, NCOA2, NRSN1, LNPEP, SENP6,
BRD10, CRYBG3, BRAF, PHC3, TSHZ2, LYST, HOOK3, VPS13D, ITPR2, ARID4B, ZNF28, SNX13, PBRM1, PRR14L, ZBED6, ZNF141, MTRNR2L6, ANKRD36C, CCSER1, ZYG11B, CCDC144BP, NBPF19, PCM1, GOLGB1, ZNF264,
CHD6, AGO3, MCTP2, NKTR, ZC3H11A, LRIG2, NPIPB4, MTRNR2L10, LATS1, AC002429.4, RP11-556O9.3, ZNF154, ZNF124, ERCC6L2, FBXW7, CNTRL, TOGARAM1, MON2, AC069063.1, KMT2A, TTC3, ZNF644, RP11-437B10.1, ZNF407, ARID1B,
BDP1, CPLANE1, NOTCH2NLA, TBL1XR1, CH17-472G23.4, IKZF2, TOR1AIP2, UBR1, ARFGEF1, KLHL24, RALGAPA2, KANSL1L, REV3L, FER, RP11-384L8.2, MED13, POLK, SZT2, MAP3K1, MDM4, KIAA0825, ERV3-1, BMP2K, SCAPER, ZNF714,
ZNF782, USF3, SEMA5A, AC024067.1, MECOM, BCAS3, NEMF, AC159540.14, MAST4, ZNF814, VPS13C, DIAPH2, ZDHHC21, ZNF626, AC006042.8, ATXN1, VCPIP1, ERCC6, ZNF518B, TET1, SETBP1, DENND1B, REL, ZNF33A, APC,
NBPF14, RP11-162G10.1, DMTF1, TIGD1, USP15, TTN, ZNF354B, NDST4, INO80D, SESN3, MACC1, RPL7P14, MACF1, SLC16A7, MPV17L, N4BP2L2, RP11-124L9.1, FBXL20, ARHGEF12, HYCC2, ANKAR, DICER1, PUS7L, ADAM32, ESYT3,
PRRC2C, GPX6, CFLAR, SMC5, EP300, KMT2E, INTU, ZNF253, BRWD3, ZFYVE16, NPHP3, RPL7AP10, CLOCK, CD160, MRTFB, NUCLEOLINP1, CTD-2245F17.3, DDHD1, ELF2, HMCN1, GTF2IRD2B, HSPE1P27, PIK3C3, ZNF587, PFN1P2,
PPP1R12A, ZNF486, ZBTB24, RP11-373N22.4, USP34, SMG1, AC022819.1, NBPF9, COBLL1, RGR, LRRTM2, APOL6, RIF1, RP11-8L18.3, HMBOX1, S100PBP, AKAP13, CADPS2, KIF26B, HYDIN2, DGKH, MAP3K2, ZNF675, GAPVD1, PLLP,
GLRX5, SCAF8, MKRN5P, ANK3, PDE4DIP, WDR7, UBR3, ZNF774, PCNX1, SYNRG, SGK3, PIWIL2, PLEKHA5, OR52B5P, TAS2R64P, ZNF431, EVI5, ACSM3, ZNF415P1, BNIP3P1, RIC3, RGPD5, TUT7, SDCCAG8, KDM7A
